Disease: congenital muscular dystrophy-dystroglycanopathy type A6
Species: Mus musculus
Database: Alliance of Genome Resources disease annotations
Description: A congenital muscular dystrophy-dystroglycanopathy type A that has material basis in homozygous or compound heterozygous mutation in LARGE on 22q12.3.
Identifier: DOID:0111242
Synonyms: congenital muscular dystrophy-dystroglycanopathy with brain and eye anomalies type A6; MDDGA6; muscular dystrophy-dystroglycanopathy (congenital with brain and eye anomalies), type A, 6; Walker-Warburg syndrome or muscle-eye-brain disease, LARGE-related
Parent terms: is a congenital muscular dystrophy-dystroglycanopathy type A
Evidence codes: IEA electronic annotation

Associated genes (1):
- Large1 (LARGE xylosyl- and glucuronyltransferase 1): implicated via orthology, IEA based on LARGE1 (Hsa)
